PMC8247203-12894 2021 856 MOESM1 ESM.docx-0-Up-regulated Genes Good Prognosis HR 1 Quadratic Down Genes 10
Homo sapiens, Enrichr library Rummagene signatures

Study: PMC8247203
Set type: gene sets mined from supplementary tables of open-access papers
Resource: https://rummagene.com/

Labelled up (17):
- ATF3 (activating transcription factor 3)
- CLDN4 (claudin 4)
- CPB1 (carboxypeptidase B1)
- CXCL1 (C-X-C motif chemokine ligand 1)
- CXCL2 (C-X-C motif chemokine ligand 2)
- CXCL3 (C-X-C motif chemokine ligand 3)
- CYP24A1 (cytochrome P450 family 24 subfamily A member 1)
- GABRP (gamma-aminobutyric acid type A receptor subunit pi)
- KRT7 (keratin 7)
- LCN2 (lipocalin 2)
- LDLR (low density lipoprotein receptor)
- PIGR (polymeric immunoglobulin receptor)
- S100A8 (S100 calcium binding protein A8)
- SCNN1A (sodium channel epithelial 1 subunit alpha)
- SCNN1G (sodium channel epithelial 1 subunit gamma)
- SLC6A14 (solute carrier family 6 member 14)
- VEGFA (vascular endothelial growth factor A)
